slow vegetative cell population growth (part 1 of 2)
Schizosaccharomyces pombe, PomBase single-locus phenotype annotations

A cell population phenotype in which vegetative cell population growth is slower than normal.

Identifier: FYPO:0001234
Synonyms: decreased vegetative cell population growth rate; reduced vegetative cell population growth rate
Parent terms: is a abnormal vegetative cell population growth; is a viable vegetative cell population
Child terms with annotated genes: slow cell population growth during recovery from stationary phase (8)

Genes whose perturbation gives this phenotype (451):
- aal1 (ncRNA): aal1+ (wild_type, Overexpression, cell growth assay) PMID:39358553
- abo1: abo1delta (deletion, cell growth assay) PMID:26582768
- ace2: ace2delta (deletion, cell growth assay) PMID:25452419
- adh1: adh1delta (deletion, cell growth assay) PMID:15040954
- adh4: adh4delta (deletion, cell growth assay) PMID:15040954
- ago1: ago1delta (deletion, cell growth assay) PMID:20404084
- alg12: alg12delta (deletion, cell growth assay) PMID:25452419
- alp14: alp14delta (deletion, cell growth assay) PMID:22696680
- alp16: alp16delta (deletion, cell growth assay) PMID:25452419
- alp31: alp31delta (deletion, cell growth assay) PMID:10978278
- alr1: alr1delta (deletion, cell growth assay) PMID:25452419
- amo1: amo1delta (deletion, cell growth assay) PMID:15797925
- ams2: ams2delta (deletion, cell growth assay) PMID:17452352
- anp1: anp1delta (deletion, cell growth assay) PMID:32650974
- apl3: apl3delta (deletion, cell growth assay) PMID:25452419
- apn1: apn1delta (deletion, cell growth assay) PMID:25452419
- arg41: arg41delta (deletion, cell growth assay) PMID:25452419
- ark1: ark1-as3 (amino_acid_mutation, Not assayed or wild type, cell growth assay) PMID:21540296
- arv1: arv1delta (deletion, cell growth assay) PMID:25452419
- asc1: asc1delta (deletion, cell growth assay) PMID:31285271
- atf1: atf1::ura4 (disruption, cell growth assay) PMID:9135083
- atf31: atf31delta (deletion, cell growth assay) PMID:25452419
- atg101: atg101delta (deletion, cell growth assay) PMID:25452419
- atg1801: atg1801delta (deletion, cell growth assay) PMID:25452419
- atg43: atg43delta (deletion, cell growth assay) PMID:25452419
- avl9: avl9delta (deletion, cell growth assay) PMID:25452419
- bbl1: bbl1-9 (amino_acid_mutation, Not assayed or wild type, cell growth assay) PMID:25318672
- bir1: bir1-46 (amino_acid_mutation, Not assayed or wild type, cell growth assay) PMID:16199877; cut17-275 (amino_acid_mutation, Not assayed or wild type, cell growth assay) PMID:16199877
- bop1: bop1delta (deletion, cell growth assay) PMID:25452419
- btb2: btb2delta (deletion, cell growth assay) PMID:25452419
- bud6: bud6delta (deletion, cell growth assay) PMID:25452419
- byr3: byr3delta (deletion, cell growth assay) PMID:25452419
- cao1: cao1delta (deletion, cell growth assay) PMID:25452419
- cap1: cap1-513-551 (partial_amino_acid_deletion, Not assayed or wild type, cell growth assay) PMID:1550959; cap1delta::ura4+ (partial_amino_acid_deletion, Not assayed or wild type, cell growth assay) PMID:1550959
- cbf11: cbf11delta (deletion, cell growth assay) PMID:27687771; cbf11delta (deletion, cell growth assay) PMID:26366556
- cbp1: cbp1::ura4 (disruption, Not assayed or wild type, cell growth assay) PMID:10733588
- ccq1: ccq1delta (deletion, cell growth assay) PMID:25452419
- ccr4: ccr4delta (deletion, cell growth assay) PMID:28031482
- cdc10 (DNA-binding transcription factor, MBF transcription factor complex subunit Cdc10): cdc10+ (wild_type, Overexpression, cell growth assay) PMID:2777915
- cdc20: cdc20-deltaN-term (partial_amino_acid_deletion, Not assayed or wild type, cell growth assay) PMID:11416129; cdc20-M630F (amino_acid_mutation, Not assayed or wild type, cell growth assay) PMID:22144917
- cdc42: cdc42-T17N (amino_acid_mutation, Overexpression, cell growth assay) PMID:8846783
- cdc48 (AAA family ATPase CDC48): cdc48-353sup (amino_acid_mutation, Overexpression, cell growth assay) PMID:35320724; cdc48-A360D (amino_acid_mutation, Not assayed or wild type, cell growth assay) PMID:28821619; cdc48-R758C (amino_acid_mutation, Not assayed or wild type, cell growth assay) PMID:28821619
- cdc7: cdc7-24 (unknown, Not assayed or wild type, cell growth assay) PMID:22267499
- cdc8: cdc8-S125P (amino_acid_mutation, Not assayed or wild type, cell growth assay) PMID:11952834; cdc8-F41 (amino_acid_mutation, Not assayed or wild type, cell growth assay) PMID:11952834; cdc8-R68C (amino_acid_mutation, Not assayed or wild type, cell growth assay) PMID:11952834; 1 more
- cdk9: cdk9-T120G (amino_acid_mutation, Not assayed or wild type, cell growth assay) PMID:20605454
- cdt2: cdt2delta (deletion, cell growth assay) PMID:12871901; cdt2-M1 (partial_amino_acid_deletion, cell growth assay) PMID:12871901
- cha4: cha4delta (deletion, cell growth assay) PMID:20404084
- cho2 (phosphatidylethanolamine N-methyltransferase Cho2): cho2delta (deletion, cell growth assay) PMID:25452419
- chp1: chp1delta (deletion, cell growth assay) PMID:25452419
- cid14 (TRAMP complex poly(A) polymerase subunit Cid14): cid14delta (deletion, cell growth assay) PMID:16478992
- cip2: cip2delta (deletion, cell growth assay) PMID:25452419
- cld1: SPAC6G10.03cdelta (deletion, cell growth assay) PMID:25452419
- clg1: clg1delta (deletion, cell growth assay) PMID:25452419
- clr4: clr4delta (deletion, cell growth assay) PMID:25452419
- clr6: clr6-1 (amino_acid_mutation, Not assayed or wild type, cell growth assay) PMID:20404084
- cmk2: cmk2+ (wild_type, Overexpression, cell growth assay) PMID:26575035
- cnd1: cnd1-L331P (amino_acid_mutation, Not assayed or wild type, cell growth assay) PMID:25764183
- cnd3: cnd3-C101R (amino_acid_mutation, Not assayed or wild type, cell growth assay) PMID:25764183
- cnp1 (centromere-specific histone H3 CENP-A): cnp1+ (wild_type, Overexpression, cell growth assay) PMID:23936074; cnp1-FH (fusion_or_chimera, Not assayed or wild type, cell growth assay) PMID:18493607; cnp1-4PA (amino_acid_mutation, Not assayed or wild type, cell growth assay) PMID:29194511
- cnp3: cnp3delta (deletion, cell growth assay) PMID:19758558
- coa4 (respiratory chain complex assembly protein): coa4delta (deletion, cell growth assay) PMID:25452419
- coq11: coq11delta (deletion, cell growth assay) PMID:25452419
- coq12: coq12delta (deletion, cell growth assay) PMID:25452419
- coq5: coq5delta (deletion, cell growth assay) PMID:25452419
- coq8: coq8delta (deletion, cell growth assay) PMID:14695938; coq8delta (deletion, cell growth assay) PMID:21818608; coq8delta (deletion, cell growth assay) PMID:19120452
- cpp1: cpp1delta (deletion, cell growth assay) PMID:10617635
- crm1: caf2-3 (unknown, Not assayed or wild type, cell growth assay) PMID:9211790
- crr1: crr1delta (deletion, cell growth assay) PMID:25452419
- cta3: cta3delta (deletion, cell growth assay) PMID:31201205
- ctp1: ctp1delta (deletion, cell growth assay) PMID:17936710
- cum1: cum1delta (deletion, cell growth assay) PMID:25452419
- cut14 (condensin complex SMC subunit Smc2): cut14-Y1 (amino_acid_mutation, Not assayed or wild type, cell growth assay) PMID:22645654
- cut2: cut2-dm1 (amino_acid_mutation, Overexpression, cell growth assay) PMID:9312055
- cut4: cut4- (unknown, Not assayed or wild type, cell growth assay) PMID:19117951
- cut7: cut7delta (deletion, cell growth assay) PMID:30463883
- cwf10: cwf10-NTE (partial_amino_acid_deletion, Not assayed or wild type, cell growth assay) PMID:24014766
- cwf19: cwf19delta (deletion, cell growth assay) PMID:25452419
- cwh43: cwh43-G753R (amino_acid_mutation, Not assayed or wild type, cell growth assay) PMID:30072439
- cyc2: cyc2delta (deletion, cell growth assay) PMID:25452419
- cym1: cym1delta (deletion, cell growth assay) PMID:16491466
- cyr1: cyr1delta (deletion, cell growth assay) PMID:7498728; cyr1delta (deletion, cell growth assay) PMID:1863602; cyr1delta (deletion, cell growth assay) PMID:2172964
- cys11: cys11delta (deletion, cell growth assay) PMID:14981292
- dap1: dap1delta (deletion, cell growth assay) PMID:25452419
- dcr1: dcr1delta (deletion, cell growth assay) PMID:12482946; dcr1delta (deletion, cell growth assay) PMID:27738016; dcr1delta (deletion, cell growth assay) PMID:29914874
- dfp1: him1-3A (amino_acid_mutation, Not assayed or wild type, cell growth assay) PMID:10409743
- dhm1: dhm1delta (deletion, cell growth assay) PMID:25452419
- dhx29: dhx29delta (deletion, cell growth assay) PMID:25452419
- dis2: dis2+ (wild_type, Overexpression, cell growth assay) PMID:7957097
- dis3: dis3+ (wild_type, Knockdown, cell growth assay) PMID:25240800; dis3-endo-exo- (amino_acid_mutation, Not assayed or wild type, cell growth assay) PMID:25240800; dis3-exo- (amino_acid_mutation, Not assayed or wild type, cell growth assay) PMID:25240800
- dlc1: dlc1delta (deletion, cell growth assay) PMID:11907273
- dld2: dld2delta (deletion, cell growth assay) PMID:25452419
- dph1: dph1delta (deletion, cell growth assay) PMID:25452419
- dsc2 (Dsc E3 ligase complex subunit Dsc2): dsc2delta (deletion, cell growth assay) PMID:25452419
- eaf1: eaf1(1-105) (partial_amino_acid_deletion, Not assayed or wild type, cell growth assay) PMID:29032152; eaf1delta (deletion, cell growth assay) PMID:29032152; eaf1(106-251) (partial_amino_acid_deletion, Not assayed or wild type, cell growth assay) PMID:29032152; 2 more
- ect1: ect1delta (deletion, cell growth assay) PMID:25452419
- edc3: edc3delta (deletion, cell growth assay) PMID:28031482
- efm2: efm2+ (wild_type, Overexpression, cell growth assay) PMID:12442907
- elf1: elf1delta (deletion, cell growth assay) PMID:25452419
- ell1: ell1-354-465 (partial_amino_acid_deletion, Not assayed or wild type, cell growth assay) PMID:29043956; ell1-1-465 (partial_amino_acid_deletion, Not assayed or wild type, cell growth assay) PMID:29043956; ell1delta (deletion, cell growth assay) PMID:29043956; 2 more
- emr1 (ermes regulator Emr1): emr1deltaC (partial_amino_acid_deletion, Not assayed or wild type, microscopy) PMID:33483504; emr1delta (deletion, microscopy) PMID:33483504
- end4: end4delta (deletion, cell growth assay) PMID:25452419
- eng2: eng2delta (deletion, cell growth assay) PMID:25452419
- erd1: erd1delta (deletion, cell growth assay) PMID:25452419; erd1delta (deletion, cell growth assay) PMID:33536395
- ers1 (RNA-silencing factor Ers1): ers1delta (deletion, cell growth assay) PMID:25452419
- erv41: erv41delta (deletion, cell growth assay) PMID:25452419
- eti1: eti1delta (deletion, cell growth assay) PMID:25452419
- exo1: exo1delta (deletion, cell growth assay) PMID:25452419
- exo2: exo2delta (deletion, cell growth assay) PMID:29914874
- fap1: fap1delta (deletion, cell growth assay) PMID:25452419
- fhl1: fhl1delta (deletion, cell growth assay) PMID:15777722
- fil1: fil1delta (deletion, cell growth assay) PMID:25452419; fil1-uORFs_mutated (nucleotide_mutation, Not assayed or wild type, cell growth assay) PMID:29432178
- fkh2: fkh2delta (deletion, cell growth assay) PMID:25452419; fkh2delta (deletion, cell growth assay) PMID:15509866; fkh2delta (deletion, cell growth assay) PMID:15777722
- fma1: fma1delta (deletion, cell growth assay) PMID:16491466
- fmo1: fmo1delta (deletion, cell growth assay) PMID:25452419
- for3: for3delta (deletion, cell growth assay) PMID:11696322
- frp2: frp2delta (deletion, cell growth assay) PMID:25452419
- fsc1: fsc1delta (deletion, cell growth assay) PMID:25452419
- fsf1: fsf1delta (deletion, cell growth assay) PMID:25452419
- fzo1: fzo1delta (deletion, microscopy) PMID:33125111
- gad8 (serine/threonine protein kinase (AGC family) Gad8): gad8delta (deletion, cell growth assay) PMID:12805221
- gar2: gar2delta (deletion, cell growth assay) PMID:9693363; gar2-RNP1* (amino_acid_mutation, Not assayed or wild type, cell growth assay) PMID:9693363
- gas1: gas1delta (deletion, cell growth assay) PMID:21124977
- gcs2: gcs2delta (deletion, cell growth assay) PMID:25452419
- gcv1: gcv1delta (deletion, cell growth assay) PMID:25452419
- gdh1: gdh1delta (deletion, cell growth assay) PMID:25452419
- gid5: gid5delta (deletion, cell growth assay) PMID:25452419
- git1: git1delta (deletion, cell growth assay) PMID:16489217
- glc8: glc8delta (deletion, cell growth assay) PMID:25452419
- gls1: gls1delta (deletion, cell growth assay) PMID:30389790
- gms1: gms1delta (deletion, cell growth assay) PMID:11447596
- gpa2: gpa2delta (deletion, cell growth assay) PMID:1340462
- gpd1: gpd1delta (deletion, cell growth assay) PMID:25452419
- gpd2: gpd2delta (deletion, cell growth assay) PMID:8704325
- grx2: grx2+ (wild_type, Overexpression, cell growth assay) PMID:15796926
- grx3: grx3+ (wild_type, Overexpression, cell growth assay) PMID:15796926
- grx5: grx5+ (wild_type, Overexpression, cell growth assay) PMID:15796926; grx5+ (wild_type, Overexpression, cell growth assay) PMID:16258240
- gsa1: gsa1delta (deletion, cell growth assay) PMID:25452419
- gtr1: gtr1delta (deletion, cell growth assay) PMID:22344254
- gtr2: gtr2delta (deletion, cell growth assay) PMID:22344254
- gyp10: gyp10delta (deletion, cell growth assay) PMID:16291723
- hba1: caf1-21 (partial_amino_acid_deletion, Not assayed or wild type, cell growth assay) PMID:9211790
- hem14: hem14delta (deletion, cell growth assay) PMID:25452419
- hip1: hip1delta (deletion, cell growth assay) PMID:18077559
- hmg1: hmg1-1 (partial_amino_acid_deletion, Not assayed or wild type, cell growth assay) PMID:19486165
- hot13: hot13delta (deletion, cell growth assay) PMID:25452419
- hpt1: pur1- (unknown, Not assayed or wild type, cell growth assay) PMID:14008
- hrk1: hrk1delta (deletion, cell growth assay) PMID:25452419
- hrp1: hrp1+ (wild_type, Overexpression, cell growth assay) PMID:9520266
- hsp90: hsp90-A4 (amino_acid_mutation, Not assayed or wild type, cell growth assay) PMID:29866182; hsp90-EATK (amino_acid_mutation, Not assayed or wild type, cell growth assay) PMID:37120429; hsp90-EATA (amino_acid_mutation, Not assayed or wild type, cell growth assay) PMID:37120429
- hst4: hst4delta (deletion, cell growth assay) PMID:10512858
- hxk2: hxk2delta (deletion, cell growth assay) PMID:9790975; hxk2delta (deletion, cell growth assay) PMID:19266076
- ilv6: ilv6delta (deletion, cell growth assay) PMID:25452419
- imt3: imt3delta (deletion, cell growth assay) PMID:25452419
- int6: int6delta (deletion, cell growth assay) PMID:11071923; int6delta (deletion, cell growth assay) PMID:11071922; int6delta (deletion, cell growth assay) PMID:11134033
- itt1: itt1delta (deletion, cell growth assay) PMID:25452419
- ker1: ker1delta (deletion, cell growth assay) PMID:25452419
- kin1: kin1::LEU2 (disruption, Not assayed or wild type, cell growth assay) PMID:2236039
- klp6: klp6delta (deletion, cell growth assay) PMID:11739790
- ksg1: ksg1-12 (unknown, Not assayed or wild type, cell growth assay) PMID:15611161
- lem2 (LEM domain nuclear inner membrane protein Heh1/Lem2): lem2delta (deletion, cell growth assay) PMID:27334362; lem2delta (deletion, cell growth assay) PMID:30975915
- leo1: leo1-1-169 (partial_amino_acid_deletion, Not assayed or wild type, cell growth assay) PMID:26518661
- lid2 (Lid2 complex histone demethylase subunit Lid2): lid2-j (unknown, Not assayed or wild type, cell growth assay) PMID:18957202
- lkh1: lkh1delta (deletion, cell growth assay) PMID:12565823
- lsb5: lsb5delta (deletion, cell growth assay) PMID:25452419
- lsc1 (Lsk1 associated cyclin): lsc1delta (deletion, cell growth assay) PMID:22144909
- lsg1: lsg1delta (deletion, cell growth assay) PMID:22144909
- lsk1: lsk1delta (deletion, cell growth assay) PMID:20605454; lsk1delta (deletion, cell growth assay) PMID:22144909
- lsm1: lsm1delta (deletion, cell growth assay) PMID:28031482
- ltc1: ltc1delta (deletion, cell growth assay) PMID:25452419
- lys1: lys1delta (deletion, cell growth assay) PMID:25452419
- mal3: mal3(1-241) (partial_amino_acid_deletion, Overexpression, cell growth assay) PMID:32441227; mal3-Q89R (amino_acid_mutation, Overexpression, cell growth assay) PMID:32441227; mal3+ (wild_type, Overexpression, cell growth assay) PMID:9348288
- mam1: mam1delta (deletion, cell growth assay) PMID:25452419
- mam2: mam2-P261L (amino_acid_mutation, Not assayed or wild type, cell growth assay) PMID:15659165
- man1: man1delta (deletion, cell growth assay) PMID:25452419
- map2: map2delta (deletion, cell growth assay) PMID:25452419
- mas5: mas5delta (deletion, cell growth assay) PMID:24146635; mas5delta (deletion, cell growth assay) PMID:29866182
- mcl1: mcl1-2 (partial_amino_acid_deletion, Not assayed or wild type, cell growth assay) PMID:38285941
- mcm4 (MCM DNA helicase complex subunit Mcm4): mcm4+ (wild_type, Overexpression, cell growth assay) PMID:8631307
- mcs6: mcs6-as (unknown, Not assayed or wild type, cell growth assay) PMID:20605454
- mdm31 (protein Mdm31): mdm31delta (deletion, cell growth assay) PMID:25483891
- med18: sep11-556 (unknown, Not assayed or wild type, cell growth assay) PMID:10392445
- med8: sep15-598 (unknown, Not assayed or wild type, cell growth assay) PMID:10392445
- mes1: mes1delta (deletion, cell growth assay) PMID:25452419
- met3: met3delta (deletion, cell growth assay) PMID:25452419
- mga2: mga2delta (deletion, cell growth assay) PMID:42562571
- mhf1: mhf1delta (deletion, cell growth assay) PMID:25452419
- mhf2: mhf2delta (deletion, cell growth assay) PMID:25452419
- mid1: mid1+ (wild_type, Overexpression, cell growth assay) PMID:10930468; mid1delta (deletion, microscopy) PMID:8946912
- mid2: mid2-336-704 (partial_amino_acid_deletion, Overexpression, microscopy) PMID:12668659
- mip1: mip1-15 (partial_amino_acid_deletion, Not assayed or wild type, cell growth assay) PMID:10648609
- mmp2: mmp2delta (deletion, cell growth assay) PMID:25452419
- mnn9: mnn9delta (deletion, cell growth assay) PMID:32650974
- mph1: mph1-kd (amino_acid_mutation, Not assayed or wild type, cell growth assay) PMID:22184248
- mre11: mre11-D65N (amino_acid_mutation, Not assayed or wild type, cell growth assay) PMID:19211838; mre11delta (deletion, cell growth assay) PMID:12944482; mre11delta (deletion, cell growth assay) PMID:15226425; 5 more
- mrm1 (ribose methyltransferase): mrm1delta (deletion, cell growth assay) PMID:25452419
- msh6 (DNA mismatch repair protein): msh6delta (deletion, cell growth assay) PMID:25452419
- mtd1: mtd1delta (deletion, cell growth assay) PMID:25452419
- mtq2: mtq2delta (deletion, cell growth assay) PMID:25452419
- mug113: mug113delta (deletion, cell growth assay) PMID:25452419
- mug124: mug124delta (deletion, cell growth assay) PMID:25452419
- mug146: mug146delta (deletion, cell growth assay) PMID:25452419
- mug150: mug150delta (deletion, cell growth assay) PMID:25452419
- mug165: mug165delta (deletion, cell growth assay) PMID:25452419
- mug27: mug27delta (deletion, cell growth assay) PMID:25452419
- mug45: mug45delta (deletion, cell growth assay) PMID:25452419
- myo1: myo1delta (deletion, cell growth assay) PMID:11260263; myo1-S361A (amino_acid_mutation, Not assayed or wild type, cell growth assay) PMID:11260263
- myo2: myo2-deltaIQ (partial_amino_acid_deletion, Not assayed or wild type, cell growth assay) PMID:10769212
- myo52: myo52delta (deletion, cell growth assay) PMID:11112691; myo52delta (deletion, cell growth assay) PMID:11359928; myo4-mA (amino_acid_mutation, Not assayed or wild type, cell growth assay) PMID:11359928
- myp2: myo3::ura4+ (disruption, Not assayed or wild type, cell growth assay) PMID:9459302
- nab3: nab3delta (deletion, cell growth assay) PMID:25452419
- nat10: nat10-447 (amino_acid_mutation, Not assayed or wild type, cell growth assay) PMID:25402480
- nbs1: nbs1delta (deletion, cell growth assay) PMID:12944482
- ndi1: ndi1delta (deletion, cell growth assay) PMID:25452419
- nhe1: nhe1-C76S (amino_acid_mutation, Not assayed or wild type, cell growth assay) PMID:24104454; nhe1-C213S (amino_acid_mutation, Not assayed or wild type, cell growth assay) PMID:24104454; nhe1-C340S (amino_acid_mutation, Not assayed or wild type, cell growth assay) PMID:24104454; 15 more
- nnr2: nnr2delta (deletion, cell growth assay) PMID:25452419
- nop16: nop16delta (deletion, cell growth assay) PMID:25452419
- nsk1: nsk1delta (deletion, cell growth assay) PMID:25452419
- nuc1: nuc1-632 (unknown, Not assayed or wild type, cell growth assay) PMID:2537310
- oca2: oca2delta (deletion, cell growth assay) PMID:20404084
- och1: och1delta (deletion, cell growth assay) PMID:11231017
- oct1: oct1delta (deletion, cell growth assay) PMID:16491466
- oss1: oss1delta (deletion, cell growth assay) PMID:25452419
- pab1: pab1::ura4+ (disruption, Not assayed or wild type, cell growth assay) PMID:9078365
- pab2: pab2delta (deletion, cell growth assay) PMID:25452419
